Set: Mitral valve prolapse familial X-linked
Species: Homo sapiens
Database: Enrichr library Rare Diseases AutoRIF ARCHS4 Predictions
Set type: genes associated with a disease
Resource: https://amp.pharm.mssm.edu/geneshot/

Genes (200):
ABL1, ACTN1, ACTN4, ACVRL1, ADD1, ADGRA2, AHNAK, AKT1, ANAPC2, ANKRD52, ANXA11, ANXA6, ARAP1, ARHGAP31, ARHGEF1, ARHGEF11, ARHGEF17, ARHGEF18, ARHGEF2, ATP2B4, ATP8B2, ATXN7L3, BCAR1, BCL9L, CAPN2,
CAPNS1, CAVIN1, CD151, CDC42BPB, CENPB, CHD3, CHPF2, CIC, CKAP4, CNOT12, COL16A1, COL18A1, COL4A2, COL5A1, COL6A1, COL6A2, CRIM1, CSNK1G2, CTDSP1, CTDSP2, DAPK3, DNM2, ECE1, EFEMP2, EHBP1L1,
EHD2, EMILIN1, EML3, ENG, EPAS1, EVC, FBN1, FKBP10, FLII, FOSL2, FSTL1, FURIN, GAK, GALNT10, GAS6, GNAI2, GNB2, H6PD, HDAC7, HDLBP, HEG1, HSPG2, IGF2R, IGFBP4, IL13RA1,
INF2, INPPL1, ISY1-RAB43, ITGB1, JCAD, KANK2, KHNYN, KIRREL1, KLF13, LAMA4, LAMB1, LAMB2, LAMC1, LAMP1, LASP1, LENG8, LMF2, LMNA, LOXL2, LRP1, LRP10, LTBP2, LTBP3, MAP3K3, MAPKAPK2,
MGAT1, MGAT4B, MICAL2, MINK1, MMP14, MOGS, MPRIP, MRC2, MSN, MXD4, MXRA8, MYH9, MYL9, MYO1C, MYO9B, MYOF, NBL1, NCOR2, NDST1, NIBAN2, NID1, NOTCH2, NUCB1, OGFR, PACS1,
PALM2AKAP2, PARVA, PDGFRB, PDLIM7, PHC2, PHRF1, PIEZO1, PLXNB2, PLXND1, PNPLA6, POFUT2, PPP1R12C, PPP1R18, PXDN, PXN, RAB11FIP5, RAB35, RAB5C, RAPGEF1, RASA3, RPS6KA4, RRAS, RRBP1, SBF1, SBNO2,
SCARF2, SDF4, SEC61A1, SELENON, SEPTIN9, SERPINH1, SH3BP5L, SH3PXD2A, SHC1, SKI, SLC12A4, SLC16A3, SLC38A10, SMTN, SNX33, STAT6, SUN2, SYDE1, TAOK2, TBC1D2B, TCIRG1, TEP1, TFE3, TGFB1, TGOLN2,
TIMP2, TLN1, TMBIM1, TMEM127, TMEM259, TNFRSF1A, TNRC18, TNS3, TPM4, TRAM2, TRAPPC10, TRIM8, TRIO, TRIOBP, TTYH3, UPF1, VASP, WDR1, WDR81, ZBTB4, ZC3H7B, ZDHHC5, ZDHHC7, ZSWIM8, ZYX
